Organism: Mus musculus
Source: MSigDB 2026.2.Mm, Mammalian Phenotype Ontology

Members (330):
Aasdhppt, Abce1, Acaca, Acly, Acvr1, Adamts9, Ago2, Ahctf1, Ak2, Amd1, Amot, Anapc2, Apc, Apex1, Arc, Arf1, Arid1a, Atoh8, Atp6v1f, Atr, Bard1, Becn1, Birc5, Bmp4, Bmpr1a,
Bmpr2, Bptf, Brca1, Btf3, Bub1, Bub1b, Bub3, Bysl, Caml, Ccdc174, Ccna2, Cdan1, Cdc20, Cdc25a, Cdc42, Cdc45, Cdc7, Cdh1, Cdin1, Cdk12, Cdk2ap1, Cdx2, Cenpa, Cenpe, Chek1,
Chka, Chmp4b, Ciao3, Clns1a, Cog1, Cops2, Cops5, Cops6, Cse1l, Csnk2b, Ctnnb1, Cul1, Cul3, Cxxc1, Cyp17a1, Dad1, Dbr1, Ddx46, Dgcr8, Dhps, Dhx29, Dhx36, Dhx8, Dhx9, Dicer1,
Dis3l, Dld, Dmbt1, Dnaja3, Dnajc13, Dpagt1, Drap1, Dsg2, Dsp, Dync1h1, E4f1, Egfr, Eif4e, Eif5a, Elf5, Ell, Eno1, Eomes, Espl1, Exosc1, Exosc7, Ext1, Ext2, Ezh2, Fars2,
Fbn1, Fermt2, Fgf4, Fgfr1, Fgfr2, Fh1, Fignl1, Flcn, Frs2, Fxn, Gadd45gip1, Gapdh, Gata6, Gclc, Gdf3, Gemin2, Gemin6, Gins1, Gins4, Gjb3, Gmnn, Gnl3, Gnpnat1, Gpx4, Grb2,
Gspt1, Gucy1b1, H2az1, Hand1, Hars2, Haus4, Hbs1l, Hgs, Hif1a, Hinfp, Hnf1b, Hnrnpc, Hsp90b1, Idh3a, Ilk, Ints11, Ints6, Ipo9, Itgb1, Kat8, Kdm1a, Kif11, Kitl, Knl1, Kpnb1,
Lama1, Lamb1, Lamc1, Lamtor1, Lig3, Lims1, Lin52, Lsm2, Lsm4, Ltbp2, Macf1, Mad2l1, Mapk1, Max, Mbd3, Mbip, Mbtps2, Mcm4, Mdm2, Mdm4, Med12, Mepce, Met, Mga, Mnat1,
Mrc1, Mst1r, Mtbp, Mtor, Mybl2, Myh9, Nanog, Nbn, Ncapd3, Ncapg2, Ncdn, Ndel1, Ndufv2, Nelfb, Nf2, Nfe2l1, Nle1, Nmt1, Nodal, Nr5a2, Nrbp1, Nrf1, Nup62, Nup93, Nus1,
Odc1, Orc2, Osbp, Pafah1b1, Parg, Pax3, Pax6, Paxip1, Pcsk5, Pelo, Pfas, Pfdn2, Pfkfb3, Pgm3, Phb1, Phf5a, Pitpnb, Pknox1, Plk4, Pmpcb, Pofut2, Pold1, Pold3, Pot1a, Pou5f1,
Pphln1, Ppp1r12a, Ppp1r8, Ppp2ca, Ppp4c, Pprc1, Prmt1, Psmd4, Psmd7, Psmg1, Ptbp1, Pten, Ptpmt1, Ptpn11, Rab6a, Rac1, Rad50, Rad51, Rad51b, Rad51c, Rae1, Rai1, Rangap1, Rapgef1, Rbbp6,
Rbx1, Rev3l, Rfk, Ric8a, Rint1, Rpl38, Rptor, Ruvbl2, Rybp, Sall4, Sart3, Sbds, Sdhd, Serpinb5, Setd1a, Setdb1, Sin3a, Slc40a1, Smad2, Smad4, Smarca5, Smarcb1, Smarcc1, Smn1, Sox2,
Srrt, Srsf1, Srsf2, Ssrp1, Stat3, Stx4a, Stxbp3, Suds3, Supt4a, T, Taf10, Taf1b, Tal1, Tardbp, Tbcd, Tenm4, Terf1, Tfap2c, Tgs1, Thap11, Thoc5, Thoc7, Timeless, Tinf2, Tjp2,
Tlx2, Top3a, Tpi1, Tpt1, Trim28, Trim33, Trit1, Trmt5, Trmu, Trpm7, Tsg101, Tshz2, Tti1, Ttk, Tubgcp4, Txn1, Uba3, Ube2i, Ube2n, Upf1, Upf3a, Urod, Utp25, Vav1, Vps39,
Wdr1, Wdr73, Wee1, Zfp24, Zfp281

Gene list: MP_EMBRYONIC_LETHALITY_BETWEEN_IMPLANTATION_AND_SOMITE_FORMATION
death anytime between the point of implantation and somite formation (Mus: E4.5 to less than E8)
Exact source: MP:0006205
